MHC class I NK cell receptor 2DS1 (CD158h)
Therapeutic Target Database, clinical trial target

Gene: KIR2DS1
Synonyms: MHC class I NK cell receptor Eb6 ActI; Killer cell immunoglobulin-like receptor 2DS1; CD158h; CD158 antigen-like family member H
Class: Immunoglobulin
Function: Receptor on natural killer (NK) cells for some HLA-C alleles such as w6. Does not inhibit the activity of NK cells.

Drugs by highest clinical status
Phase 2: IPH-2101 (modulator)
